lipid kinase activity
Homo sapiens, Harmonizome dataset GO Molecular Function Annotations 2023

Catalysis of the phosphorylation of a simple or complex lipid. (Gene Ontology, GO_0001727)

Link: http://amigo.geneontology.org/amigo/term/GO:0001727
Set type: molecular function
Association: gene-molecular function associations from curated gene annotations
Measurement: association by literature curation

Genes (22):
DGKB SPHK2 DGKA PIK3CA PIK3C2G DGKI DGKQ AGK PIK3C2A PIK3CD DGKE DGKZ DGKG CERKL DGKH PIK3CG SPHK1 CERK PIK3C3 DGKK DGKD PIK3CB
